PROX2 (prospero homeobox 2)
Homo sapiens, ChEA3 tissue library, ovary

Content: genes co-expressed with the factor in samples of this tissue

Co-expressed genes (300):
AL360294.1, RP11-341D18.6, AC093166.3, KRTAP9-6, MYBPC2, RP11-810F22.1, CYP4F62P, HIGD1AP9, MTND3P12, MTND6P32, AJ239321.3, RAC1P5, RP11-108M12.2, CDC42BPG, RP11-260A9.1, CIRSR, RP11-109M19.4, RP11-525E9.1, OR7E13P, ALG1L12P, RP11-707O23.5, RP11-478C6.2, CTC-512J12.7, RP11-1H15.1, AC133965.1,
UBE2L2, RP11-39E3.5, LYPLA2P3, TRBV24-1, KRT8P39, ATP5F1AP4, USP9YP3, TRAV24, RP11-712B9.6, PIN4P1, AC019185.2, HMGXB4, ADAM20P1, AC003002.4, C3orf49, DLEU7, AP000889.1, FAM218A, TMEM81, OR52E4, RP11-288H12.3, OR7A19P, GBP6, RHEBP1, RP11-397P13.6,
GCNT7, RP3-511B24.5, CTC-559E9.6, RP11-588L15.1, CTD-2555K7.3, RP11-301M17.1, ANKRD19P, RP11-157K17.5, H3P26, WASH4P, TRBV16, RP11-259P15.4, TRBV5-7, CHRM4, KIF28P, RP11-752P2.1, TRIM26BP, ZNF541, ZNF670, SRMP2, ARMH4, IGKV1OR9-2, DBF4B, RP11-758M4.3, ATP7B,
MPPED2, PPM1AP1, DYNC1I2P1, SAXO5, ICAM2, USP41P, RPL21P135, REP15, PCDHGA8, KRT8P50, LYAR, MYF6, RP11-468H14.1, AZU1, FFAR1, SLC52A1, ENTREP2, SPDYE21, KDM5D, CTD-2301A4.3, NAGK, FXYD7, PRSS27, SIRAL2, CPEB4,
AL354828.1, KCTD19, OR7E128P, ZNF365, C2orf92, SMIM31, TRBV15, RP11-298A10.1, AC008155.1, APELA, GAPDHP21, SFXN2, TMIE, ZNF454, RPS10P2, AC011530.4, AC006262.11, DUS2, RP11-12A20.6, ZNF833P, RP5-890O15.3, CCDC186, TAS2R46, UGT8, DMBT1L1,
RAB17, TDRD12, XXBAC-B562F10.11, SLC35E2A, RP11-322E11.1, UBE2CP1, PLD2, PNMA3, P4HA3, ZFP41, ARGFXP2, RP11-144O23.8, OR4A21P, DND1, CTD-2027I19.2, RP11-133N21.7, PVRIG2P, CIMAP1A, FUZ, HLA-F, IGFL3, RP11-351I21.6, RP13-585F24.1, SMARCE1P3, ZBTB4,
IRF4, C9orf153, ANKRD13C-DT, ADAM33, RP13-88F20.1, RP11-164H5.1, RP11-466F5.6, RP3-425P12.4, CLTCL1, UBE2V1P1, CCNB3P1, FMO5, KLHL32, ARID5A, PLA2G4E, AC006014.8, ATCAY, RCC2P4, USP21, SLC67A1-AS, CDV3P1, CSPG4P13, TANGO2, CDH10, ZNF589,
RBBP8P1, AC037459.4, NSUN2, MKRN9P, NBR2, TP63, RPS18P9, SRGAP2B, PIBF1, CYP3A43, RP1-102G20.2, RP11-1236K1.8, ST3GAL1P1, DRC10, PPP1R12B, SLC71A3P, CTD-2290C23.1, EIF4BP7, KCNK12, TANGO6, MAPKBP1, CTAGE15, CSTF1, CCL15, RP11-453N18.1,
IFT43, LA16C-60H5.7, RP3-407E4.3, IL27, KIAA0825, RP13-580B18.2, RP11-709A23.2, BCL2L14, ZNF799, POPDC1, CHD9, GAPDHP62, OLAH, RP1-296G17.3, EIF2B5, RP11-228M15.1, SHROOM4, SVOP, RP11-4K3__A.3, ZCWPW2, CCDC142, RP11-172F4.2, RPL7L1P11, CDC42P1, TRIM67,
RP11-23E10.4, PKD2L2, AC005752.10, RP11-1148O4.1, BRICD5, CELF5, PRR27, RP1-217P22.2, FEZ1, KRT17P1, CC2D2A, RND1, RP11-346E8.1, SCN4A, SPDYE3, ZFP82, DMP1, ITGA2B, CACNB2, OR2G3, KDM6B, FOXP2, RP11-72B4.2, ZBP1, ADAMTS14,
CTD-2554C21.2, DASS-23B5.1, NPHS1, COL16A1, SLN, LENG1, RP11-1100L3.4, ZNF266, PXMP4, ZBTB9, FUT1, ZNF180, DCAF5, ADAMTS5, VCPKMT, GAD1, PPP1R8P1, ZDHHC1, IGHVII-53-1, RP11-701P16.3, RPL31P20, RPL7L1P12, RP11-820K3.2, MTF1, GNAT2,
FLVCR1, RP11-22C8.1, LLPAC-136A2.1, RPS3AP14, RBM8B, RP11-379B18.1, AF186192.5, MECP2, RBM22P7, AC024082.3, RP11-561C5.4, PRSS42P, PLA2G12AP2, RP11-747H12.3, POLR2A, RPL19P1, ELOCP3, RP11-266I3.8, RP11-97F8.1, MOGAT3, AC006026.1, OSBPL9P4, RP11-443I9.1, RPL34P27, MTATP6P17
